Gene set: macular holes
Species: Homo sapiens
Database: Harmonizome dataset DISEASES Text-mining Gene-Disease Association Evidence Scores
Set type: disease
Association: gene-disease associations from automated text-mining of biomedical literature
Measurement: association by text-mining

Genes (91):
- TGFB2 (transforming growth factor beta 2)
- LHFPL5 (LHFPL tetraspan subfamily member 5)
- SPTBN5 (spectrin beta, non-erythrocytic 5)
- RLBP1 (retinaldehyde binding protein 1)
- ANGPT2 (angiopoietin 2)
- ICAM1 (intercellular adhesion molecule 1)
- ITIH2 (inter-alpha-trypsin inhibitor heavy chain 2)
- HEY2 (hes related family bHLH transcription factor with YRPW motif 2)
- CCL2 (C-C motif chemokine ligand 2)
- SCPEP1 (serine carboxypeptidase 1)
- MIR211 (microRNA 211)
- KANK1 (KN motif and ankyrin repeat domains 1)
- VEGFA (vascular endothelial growth factor A)
- APLNR (apelin receptor)
- TTR (transthyretin)
- OPTC (opticin)
- RBP3 (retinol binding protein 3)
- GAS7 (growth arrest specific 7)
- FN1 (fibronectin 1)
- ADM (adrenomedullin)
- MIF (macrophage migration inhibitory factor)
- TIMP2 (TIMP metallopeptidase inhibitor 2)
- FGF2 (fibroblast growth factor 2)
- CXCL8 (C-X-C motif chemokine ligand 8)
- MIR184 (microRNA 184)
- SOD3 (superoxide dismutase 3)
- IL6 (interleukin 6)
- ANGPT1 (angiopoietin 1)
- MMP9 (matrix metallopeptidase 9)
- CMA1 (chymase 1)
- FCN3 (ficolin 3)
- MMP2 (matrix metallopeptidase 2)
- HPX (hemopexin)
- TIMP1 (TIMP metallopeptidase inhibitor 1)
- HLA-DMA (major histocompatibility complex, class II, DM alpha)
- ABCA4 (ATP binding cassette subfamily A member 4)
- CXCL10 (C-X-C motif chemokine ligand 10)
- HGF (hepatocyte growth factor)
- HEYL (hes related family bHLH transcription factor with YRPW motif like)
- MIRLET7B (microRNA let-7b)
- SCG2 (secretogranin II)
- CCN2 (cellular communication network factor 2)
- MIR214 (microRNA 214)
- ESCO2 (establishment of sister chromatid cohesion N-acetyltransferase 2)
- GADD45G (growth arrest and DNA damage inducible gamma)
- PIGF (phosphatidylinositol glycan anchor biosynthesis class F)
- IL6R (interleukin 6 receptor)
- CCL11 (C-C motif chemokine ligand 11)
- NDUFB9 (NADH:ubiquinone oxidoreductase subunit B9)
- BAK1 (BCL2 antagonist/killer 1)
- PLG (plasminogen)
- PLAT (plasminogen activator, tissue type)
- CYP4V2 (cytochrome P450 family 4 subfamily V member 2)
- GLUL (glutamate-ammonia ligase)
- PRB3 (proline rich protein BstNI subfamily 3)
- VSX1 (visual system homeobox 1)
- AHSG (alpha 2-HS glycoprotein)
- KRT18 (keratin 18)
- APOA4 (apolipoprotein A4)
- HES5 (hes family bHLH transcription factor 5)
- ATP6AP2 (ATPase H+ transporting accessory protein 2)
- GFAP (glial fibrillary acidic protein)
- MIR210 (microRNA 210)
- SORL1 (sortilin related receptor 1)
- GZMA (granzyme A)
- LBP (lipopolysaccharide binding protein)
- NDP (norrin cystine knot growth factor NDP)
- WIPF2 (WAS/WASL interacting protein family member 2)
- PON2 (paraoxonase 2)
- HBA2 (hemoglobin subunit alpha 2)
- HMGB1 (high mobility group box 1)
- NEFH (neurofilament heavy chain)
- IL1B (interleukin 1 beta)
- PON1 (paraoxonase 1)
- FOXO4 (forkhead box O4)
- APOH (apolipoprotein H)
- CCL19 (C-C motif chemokine ligand 19)
- KDR (kinase insert domain receptor)
- EPB41 (erythrocyte membrane protein band 4.1)
- HAND1 (heart and neural crest derivatives expressed 1)
- OSM (oncostatin M)
- AMBP (alpha-1-microglobulin/bikunin precursor)
- ENO2 (enolase 2)
- PNMA2 (PNMA family member 2)
- MIR146A (microRNA 146a)
- KLK1 (kallikrein 1)
- AOC3 (amine oxidase copper containing 3)
- HBA1 (hemoglobin subunit alpha 1)
- EPHA2 (EPH receptor A2)
- CXCL12 (C-X-C motif chemokine ligand 12)
- COL4A5 (collagen type IV alpha 5 chain)
